Organism: Macaca mulatta
Source: Gene Ontology annotations
Aspect: biological process
Evidence codes: IBA biological aspect of ancestor; IEA electronic annotation

Genes annotated directly (5):
- ALOX5 (arachidonate 5-lipoxygenase): involved in, IEA
- CX3CL1 (C-X3-C motif chemokine ligand 1): involved in, IEA
- ELANE (elastase, neutrophil expressed): involved in, IBA
- S100A8 (S100 calcium binding protein A8): involved in, IBA; IEA
- S100A9 (S100 calcium binding protein A9): involved in, IBA; IEA

Further genes annotated to more specific terms (4):
- FFAR2 (free fatty acid receptor 2)
- MDK (midkine)
- NINJ1 (ninjurin 1)
- PTN (pleiotrophin)

GO term: leukocyte migration involved in inflammatory response
The movement of a leukocyte within or between different tissues and organs of the body contributing to an inflammatory response.
Identifier: GO:0002523
Parent terms: is a leukocyte migration; part of inflammatory response
Child terms with annotated genes: leukocyte chemotaxis involved in inflammatory response (5)
